transmembrane ascorbate ferrireductase activity
Gallus gallus, Gene Ontology annotations

Oxidation of Fe(3+) to Fe(2+) on the outer side of a membrane coupled to the reduction of L-ascorbate to monodehydro-L-ascorbate radical on the inner side of a membrane. Electrons get transferred across the membrane during the reaction.

Identifier: GO:0140571
Synonyms: ascorbate-cytochrome b5 reductase activity; L-ascorbate-cytochrome-b5 reductase activity; L-ascorbate:ferricytochrome-b5 oxidoreductase activity
Parent terms: is a oxidoreduction-driven active transmembrane transporter activity; is a oxidoreductase activity, acting on metal ions
Aspect: molecular function
Evidence codes: IBA biological aspect of ancestor; IEA electronic annotation

Genes annotated directly (3):
- CYB561A3 (cytochrome b561 family member A3): enables, IEA; IBA
- CYB561D2 (cytochrome b561 family member D2): enables, IEA
- CYBRD1 (cytochrome b reductase 1): enables, IEA; IBA
